BIOCARTA_LONGEVITY_PATHWAY
Rattus norvegicus, MSigDB C2, Enrichment Map gene sets

Note: members projected from human orthologs

Genes (13):
- Akt1 (AKT serine/threonine kinase 1)
- Cat (catalase)
- Foxo3 (forkhead box O3)
- Ghr (growth hormone receptor)
- Hras (HRas proto-oncogene, GTPase)
- Igf1 (insulin-like growth factor 1)
- Igf1r (insulin-like growth factor 1 receptor)
- Pik3cg (phosphatidylinositol-4,5-bisphosphate 3-kinase, catalytic subunit gamma)
- Pik3r1 (phosphoinositide-3-kinase regulatory subunit 1)
- Shc1 (SHC adaptor protein 1)
- Sod1 (superoxide dismutase 1)
- Sod2 (superoxide dismutase 2)
- Sod3 (superoxide dismutase 3)
